AT5G23930 (part 2 of 2)
Arabidopsis thaliana, AGRIS AtRegNet

DAP-seq targets, PMID 27203113, continued:
AT4G17810, AT4G17840, AT4G17940, AT4G17950, AT4G18250, AT4G18300, AT4G18570, AT4G18650, AT4G18660, AT4G18670, AT4G18900, AT4G19010, AT4G19150, AT4G19270, AT4G19390, AT4G19400, AT4G19440, AT4G19820, AT4G19830, AT4G19940, AT4G19950, AT4G19970, AT4G20040, AT4G20080, AT4G20730,
AT4G20760, AT4G20830, AT4G20840, AT4G21140, AT4G21437, AT4G21650, AT4G21660, AT4G21820, AT4G21903, AT4G22020, AT4G22066, AT4G22250, AT4G22290, AT4G22360, AT4G22415, AT4G22490, AT4G22770, AT4G22810, AT4G22830, AT4G23040, AT4G23050, AT4G23490, AT4G23500, AT4G23530, AT4G23540,
AT4G23820, AT4G23870, AT4G23930, AT4G24050, AT4G24070, AT4G24110, AT4G24160, AT4G24175, AT4G24320, AT4G24330, AT4G24610, AT4G24760, AT4G24860, AT4G24970, AT4G24977, AT4G25070, AT4G25170, AT4G25320, AT4G25390, AT4G25410, AT4G25585, AT4G25620, AT4G25710, AT4G25730, AT4G25890,
AT4G26120, AT4G26180, AT4G26310, AT4G26390, AT4G26480, AT4G26542, AT4G26600, AT4G26670, AT4G26830, AT4G26860, AT4G26950, AT4G26990, AT4G27100, AT4G27240, AT4G27350, AT4G27360, AT4G27530, AT4G27585, AT4G27660, AT4G27810, AT4G27890, AT4G27900, AT4G28020, AT4G28080, AT4G28200,
AT4G28330, AT4G28430, AT4G28564, AT4G28670, AT4G28790, AT4G28800, AT4G28890, AT4G28990, AT4G29000, AT4G29020, AT4G29030, AT4G29110, AT4G29240, AT4G29260, AT4G29310, AT4G29390, AT4G29580, AT4G29640, AT4G29650, AT4G29700, AT4G29735, AT4G29780, AT4G30072, AT4G30097, AT4G30100,
AT4G30310, AT4G30370, AT4G30390, AT4G30750, AT4G30780, AT4G31010, AT4G31020, AT4G31070, AT4G31170, AT4G31250, AT4G31340, AT4G31460, AT4G31620, AT4G31810, AT4G31830, AT4G31890, AT4G32030, AT4G32215, AT4G32220, AT4G32290, AT4G32460, AT4G32510, AT4G32640, AT4G32800, AT4G32920,
AT4G33060, AT4G33180, AT4G33550, AT4G33720, AT4G33730, AT4G33910, AT4G33940, AT4G33970, AT4G34265, AT4G34310, AT4G34320, AT4G34540, AT4G34600, AT4G34950, AT4G34960, AT4G35070, AT4G35240, AT4G35320, AT4G35400, AT4G35730, AT4G35910, AT4G35940, AT4G36180, AT4G36210, AT4G36420,
AT4G36580, AT4G36680, AT4G36750, AT4G36850, AT4G36925, AT4G36988, AT4G37130, AT4G37380, AT4G37445, AT4G37690, AT4G37710, AT4G37895, AT4G37900, AT4G38040, AT4G38090, AT4G38120, AT4G38140, AT4G38150, AT4G38225, AT4G38340, AT4G38552, AT4G38640, AT4G38660, AT4G38710, AT4G38760,
AT4G38790, AT4G38940, AT4G39050, AT4G39240, AT4G39360, AT4G39470, AT4G39550, AT4G39570, AT4G39590, AT4G39753, AT4G39790, AT4G39880, AT4G39955, AT4G40080, AT5G01030, AT5G01175, AT5G01300, AT5G01335, AT5G01380, AT5G01670, AT5G01740, AT5G01790, AT5G01880, AT5G01980, AT5G02140,
AT5G02160, AT5G02220, AT5G02430, AT5G02460, AT5G02530, AT5G02590, AT5G02640, AT5G02850, AT5G02870, AT5G02890, AT5G02970, AT5G03020, AT5G03030, AT5G03110, AT5G03140, AT5G03380, AT5G03390, AT5G03500, AT5G03510, AT5G03560, AT5G03660, AT5G03837, AT5G03858, AT5G03900, AT5G04010,
AT5G04045, AT5G04120, AT5G04170, AT5G04310, AT5G04390, AT5G04420, AT5G04480, AT5G04710, AT5G04760, AT5G04810, AT5G04880, AT5G04970, AT5G05025, AT5G05090, AT5G05230, AT5G05250, AT5G05330, AT5G05370, AT5G05420, AT5G05550, AT5G05598, AT5G05910, AT5G06050, AT5G06110, AT5G06180,
AT5G06210, AT5G06280, AT5G06380, AT5G06700, AT5G06805, AT5G07140, AT5G07330, AT5G07490, AT5G07572, AT5G07650, AT5G07730, AT5G07760, AT5G07800, AT5G08050, AT5G08110, AT5G08240, AT5G08510, AT5G08580, AT5G08650, AT5G08780, AT5G09390, AT5G09540, AT5G09560, AT5G09850, AT5G09976,
AT5G10120, AT5G10130, AT5G10160, AT5G10410, AT5G10760, AT5G10920, AT5G10980, AT5G11130, AT5G11230, AT5G11350, AT5G11416, AT5G11550, AT5G11570, AT5G11700, AT5G11850, AT5G11880, AT5G12010, AT5G12280, AT5G12310, AT5G12340, AT5G12470, AT5G12930, AT5G13100, AT5G13200, AT5G13250,
AT5G13260, AT5G13340, AT5G13470, AT5G13475, AT5G13520, AT5G13720, AT5G13760, AT5G13770, AT5G13890, AT5G13940, AT5G14105, AT5G14110, AT5G14140, AT5G14230, AT5G14240, AT5G14290, AT5G14440, AT5G14530, AT5G14540, AT5G14610, AT5G14690, AT5G14720, AT5G14730, AT5G14850, AT5G14920,
AT5G14970, AT5G14990, AT5G15050, AT5G15060, AT5G15560, AT5G15870, AT5G16090, AT5G16230, AT5G16235, AT5G16250, AT5G16280, AT5G16340, AT5G16410, AT5G16470, AT5G16550, AT5G16590, AT5G16740, AT5G16860, AT5G16930, AT5G17000, AT5G17040, AT5G17070, AT5G17350, AT5G17540, AT5G17560,
AT5G17760, AT5G17980, AT5G18180, AT5G18210, AT5G18255, AT5G18320, AT5G18540, AT5G18550, AT5G19025, AT5G19050, AT5G19090, AT5G19290, AT5G19300, AT5G19350, AT5G19370, AT5G19570, AT5G19580, AT5G19700, AT5G19750, AT5G19800, AT5G19810, AT5G19890, AT5G19900, AT5G19950, AT5G20000,
AT5G20100, AT5G20110, AT5G20120, AT5G20200, AT5G20370, AT5G20670, AT5G20740, AT5G20790, AT5G20810, AT5G20840, AT5G20860, AT5G20870, AT5G20950, AT5G21020, AT5G21060, AT5G21070, AT5G21100, AT5G21105, AT5G21280, AT5G21960, AT5G21970, AT5G22120, AT5G22140, AT5G22180, AT5G22310,
AT5G22355, AT5G22850, AT5G22870, AT5G23100, AT5G23110, AT5G23170, AT5G23250, AT5G23575, AT5G23610, AT5G23680, AT5G23700, AT5G23930, AT5G24000, AT5G24230, AT5G24313, AT5G24430, AT5G24490, AT5G24500, AT5G24570, AT5G24580, AT5G24593, AT5G24690, AT5G24820, AT5G25070, AT5G25240,
AT5G25260, AT5G25265, AT5G25330, AT5G25600, AT5G25752, AT5G25800, AT5G25940, AT5G26010, AT5G26090, AT5G26180, AT5G26330, AT5G26582, AT5G26622, AT5G26630, AT5G26730, AT5G26840, AT5G26848, AT5G26960, AT5G27160, AT5G27230, AT5G27370, AT5G27400, AT5G27410, AT5G27510, AT5G27690,
AT5G27860, AT5G27900, AT5G27905, AT5G27970, AT5G27980, AT5G27990, AT5G28040, AT5G28237, AT5G28300, AT5G28622, AT5G28635, AT5G29028, AT5G29058, AT5G29070, AT5G30420, AT5G32440, AT5G32470, AT5G32925, AT5G32950, AT5G33230, AT5G33402, AT5G33441, AT5G33442, AT5G33533, AT5G34851,
AT5G35070, AT5G35090, AT5G35170, AT5G35413, AT5G35660, AT5G35688, AT5G35760, AT5G35970, AT5G36210, AT5G36650, AT5G36900, AT5G37140, AT5G37445, AT5G37790, AT5G38030, AT5G38300, AT5G38500, AT5G38610, AT5G38640, AT5G38810, AT5G38820, AT5G38830, AT5G38990, AT5G39020, AT5G39785,
AT5G39840, AT5G39980, AT5G40040, AT5G40140, AT5G40150, AT5G40460, AT5G40500, AT5G40660, AT5G41130, AT5G41170, AT5G41400, AT5G41580, AT5G41612, AT5G41620, AT5G41710, AT5G41750, AT5G41760, AT5G41800, AT5G41890, AT5G41940, AT5G41960, AT5G41980, AT5G42050, AT5G42092, AT5G42250,
AT5G42420, AT5G42570, AT5G42635, AT5G42720, AT5G42765, AT5G42880, AT5G43020, AT5G43100, AT5G43420, AT5G43520, AT5G43620, AT5G43870, AT5G44060, AT5G44260, AT5G44310, AT5G44450, AT5G44540, AT5G44550, AT5G44565, AT5G44570, AT5G44680, AT5G45200, AT5G45275, AT5G45640, AT5G45700,
AT5G45740, AT5G46080, AT5G46730, AT5G47030, AT5G47050, AT5G47090, AT5G47420, AT5G47455, AT5G47490, AT5G47550, AT5G47660, AT5G47980, AT5G48360, AT5G48430, AT5G48590, AT5G48710, AT5G49130, AT5G49138, AT5G49210, AT5G49280, AT5G49350, AT5G49440, AT5G49470, AT5G49530, AT5G49555,
AT5G49700, AT5G49840, AT5G49920, AT5G50000, AT5G50350, AT5G50360, AT5G50460, AT5G50780, AT5G50830, AT5G50840, AT5G50860, AT5G51105, AT5G51220, AT5G51440, AT5G51490, AT5G51510, AT5G51590, AT5G51610, AT5G51670, AT5G51770, AT5G51800, AT5G52020, AT5G52050, AT5G52070, AT5G52160,
AT5G52380, AT5G52420, AT5G52430, AT5G52490, AT5G52540, AT5G52660, AT5G52720, AT5G52950, AT5G53010, AT5G53260, AT5G53270, AT5G53440, AT5G53750, AT5G53810, AT5G53895, AT5G53990, AT5G54090, AT5G54095, AT5G54100, AT5G54400, AT5G54540, AT5G54550, AT5G54585, AT5G54700, AT5G54940,
AT5G55040, AT5G55060, AT5G55070, AT5G55180, AT5G55210, AT5G55320, AT5G55330, AT5G55460, AT5G55507, AT5G55580, AT5G55600, AT5G55610, AT5G55893, AT5G56050, AT5G56140, AT5G56369, AT5G56480, AT5G56840, AT5G56880, AT5G56940, AT5G56980, AT5G57070, AT5G57080, AT5G57200, AT5G57290,
AT5G57345, AT5G57580, AT5G57710, AT5G57770, AT5G57890, AT5G58020, AT5G58300, AT5G58400, AT5G58410, AT5G58480, AT5G58490, AT5G58520, AT5G58540, AT5G58680, AT5G58810, AT5G58900, AT5G59070, AT5G59100, AT5G59170, AT5G59770, AT5G59830, AT5G60030, AT5G60060, AT5G60070, AT5G60460,
AT5G60800, AT5G60820, AT5G60840, AT5G61180, AT5G61190, AT5G61340, AT5G61412, AT5G61490, AT5G61560, AT5G61610, AT5G61865, AT5G62080, AT5G62210, AT5G62280, AT5G62370, AT5G62560, AT5G62580, AT5G62650, AT5G62720, AT5G62730, AT5G62820, AT5G62840, AT5G62865, AT5G62930, AT5G63010,
AT5G63040, AT5G63480, AT5G63520, AT5G63690, AT5G63930, AT5G64090, AT5G64230, AT5G64320, AT5G64420, AT5G64430, AT5G64572, AT5G64640, AT5G65170, AT5G65180, AT5G65220, AT5G65300, AT5G65340, AT5G65370, AT5G65470, AT5G65550, AT5G65620, AT5G65650, AT5G65660, AT5G65920, AT5G65950,
AT5G65990, AT5G66070, AT5G66090, AT5G66390, AT5G66440, AT5G66560, AT5G66590, AT5G66675, AT5G66770, AT5G66810, AT5G66815, AT5G66817, AT5G66860, AT5G66940, AT5G67000, AT5G67010, AT5G67020, AT5G67170, AT5G67220, AT5G67290, AT5G67411, AT5G67430, AT5G67510, ATAF1, ATARD2,
ATB' ALPHA, ATBCAT-5, AtCaN2, ATCHX8, ATG8G, ATGSTF13, ATH9, ATHB13, ATHXK4, AtkdsA1, ATL4, ATL5, ATL6, ATL63, ATL8, ATL9, ATMDAR2, ATMRK1, ATNTT2, ATPD, ATPMEPCRC, ATPMEPCRD, ATRBP45C, ATRER1C1, ATRPAC42,
ATS1, ATS3, AtS40-3, ATSAC1, AtSPO22, ATX2, ATZW10, AUF1, AUF2, AUG7, AUR3, AUX1, AVP1, AXR3, AZG2, B73, BAC2, BAG1, BAG3, BAP2, BAS1, BAT1, BB, BBX15, BBX16,
BBX18, BBX19, BBX21, BBX26, BBX28, BCAT3, BEH4, BEL1, BEL10, BEN1, BET10, BETA-TIP, BG1, BGAL1, BGAL10, BGAL8, BGLU43, BGLU46, BGLU47, BG_PPAP, bHLH093, BHLH92, BIO1, BIP1, BIP2,
BKI1, BLH2, BLH4, BLH6, BMY2, BOA, BON2, BOP1, BOP2, BPC5, BR6OX1, BRG2, BRG3, BRXL1, BRXL4, BSK1, BSK11, BSK4, BSL1, BSL2, BT1, BTS, BUD2, BXL1, BXL2,
BXL3, BZIP60, BZIP61, BZR1, C/VIF2, CAD5, CalS7, CAMBP25, CAO, CARAB-AK-LYS, CARB, CaS, CASP1, CASP3, CAX6, CB5-C, CBF1, CBF2, CBF4, CBL3, CBP60G, CBSX4, CCA1, CCB3, CCD8,
CCR1, CCR2, CCR3, CCS, cdc2cAt, CDC48C, CDC5, CDEF1, CDKC2, CDKD1;1, CDPK6, CEJ1, CER3, CER7, CESA1, CFIM-25, CGLD27, CHB3, CHI, ChiC, CHLM, CHR11, CHR24, CHR42, CHR8,
CHX16, CHX25, CHX6B, CHX9, CIB1, CID10, CID11, CID12, CID5, CIL, CINV1, CIP111, CIP7, CIP8, CIPK16, CIPK18, CIPK22, CIPK25, CIPK4, CIPK7, CKB1, CKX2, CKX3, CKX4, CKX7,
CLC-B, CLC-C, CLC-E, CLE17, CLE8, CLH1, CLPB3, CLT1, CLT3, CLV1, CMPG2, CNGC16, CNGC18, CNI1, CNX7, COAD, COBL7, COG0212, COL2, COL3, COL4, COL5, COPT2, COPT3, COPT5,
COR15B, COR413-PM1, COS1, CP1, CP33, CPD, cpHsc70-1, CPK13, CPK16, CPK23, CPK9, CPNIFS, cPT4, CR88, CRD1, CRF1, CRF10, CRF12, CRF3, CRF5, CRF7, CRK12, CRK14, CRK18, CRK19,
CRK26, CRK3, CRK30, CRR2, CRR21, CRR6, CRU2, CSD2, CSDP1, CSLC12, CSLD4, CSLE1, CSN5A, CSN6A, CSN6B, CSP3, CSP41A, CSR1, CTF18, CTR1, CUC2, CUL4, CVP2, CW9, CXE12,
CXE13, CXE16, CXE17, CXE20, CXE5, CYCA3;2, CYCB1;3, CYCD2;1, CYCD5;1, CYCP2;1, CYP38, CYP705A25, CYP706A7, CYP707A2, CYP71A26, CYP71A28, CYP71B21, CYP71B36, CYP71B6, CYP72A14, CYP735A2, CYP76C1, CYP76G1, CYP77B1, CYP78A7,
CYP78A9, CYP81D1, CYP81D11, CYP81D4, CYP81D5, CYP81F2, CYP81F3, CYP82C2, CYP82C3, CYP86A2, CYP86B1, CYP89A2, CYP89A7, CYP94B1, CYP94B3, CYP97B3, CYP98A3, CYSB, CYTC-2, DAA1, DAU2, DAZ1, DAZ3, DCL1, DCL4,
DDF1, ddf2, DEAR2, DEAR3, DEG15, DEG4, DEK1, DEL1, DER2.2, DFL2, DGK7, DGL, DHNAT2, DHS1, DI21, DIC2, DIM1A, DIN10, DIN9, DIR6, DiT1, DIT2.1, DJ1F, DL1D, DL1E,
DLAH, DOF2, DOF2.4, DOF4.7, DOT1, DPA4, DPL1, DREB1A, DRS1, DRT102, DTA4, DTX35, DUF7, DUR3, DYT1, E12A11, E2F3, EBP, EBS5, ECI1, ECP63, ECR1, ECT11, ECT5, EDA10,
EDA31, EDA4, EDA6, EDA8, EDA9, EDD1, EDE1, EDL3, EDS16, EGY3, EID1, EIF2, EIF3G1, EIF4B1, EIF4B2, EIF4G, eIFiso4G2, EIL3, EIR1, ELC, ELC-Like, ELF3, ELF7, ELO3, ELP,
ELP2, EMB1135, emb1138, EMB1467, emb1507, emb1796, EMB1865, EMB2016, EMB2107, EMB2219, EMB2271, EMB2369, EMB2421, emb2444, emb2726, EMB2730, emb2734, EMB2766, EMB2785, EMB2820, EMB3003, EMB3114, EMB3126, EMB3127, EMB3131,
EMB3135, EMB3136, EMB3143, EMB93, ENODL11, ENODL16, ENODL17, ENODL19, ENODL7, ERCC1, ERD2, ERD5, ERF-1, ERF10, ERF104, ERF11, ERF12, ERF14, ERF3, ERF38, ERF4, ERF53, ERF6, ERF7, ERF71,
ERF8, ERF9, ERH3, ESC, ESE2, ESP, ETR2, EXGT-A3, EXL2, EXL4, EXO70B2, EXO70D3, EXO70F1, EXO84B, EXP3, EXPA12, EXPA13, EXPA14, EXPA15, EXPA16, EXPA18, EXPA4, EXPA5, EXPA6, EXPA7,
EXPA8, EXPA9, EXPB1, EXPB2, EXT4, F8H, FAB1, FAC1, FAD3, FAD8, FAP1, FBA4, FBH4, FBL17, FCA, FD1, FER1, FEY, FH4, FH6, FH8, FHY1, FIP1, FIP2, FIS1B,
FKD1, FLA1, FLA11, FLA15, FLA17, FLA2, FLA9, FLU, FMO GS-OX4, FMO1, FOLK, FOLT1, FP3, FPA, FRA1, FRA8, FRB1, FRI, FRO2, FRO3, FRS2, FT, FTRA1, ftsh10, FTSH11,
FTSH8, FUC95A, FUM1, FY, FZF, FZL, G-TMT, G1, G3Pp4, G6PD2, G6PD4, GA3OX2, GA3OX4, GAD3, GAE2, GAE3, GAE5, GAE6, GAF1, GAI, GALS1, GALS2, GALS3, GAMMA-TIP, GAMMA-VPE,
GAMT2, GATA1, GATA12, GATA16, GATA19, GATA2, GATA23, GATA5, GATL2, GATL5, GATL6, GATL7, GAUT3, GCH, GCR1, GDPD4, GDPD5, GDU4, GDU5, GEK1, GEM, GGPS4, GGT4, GH9A1, GH9B1,
GH9B12, GH9B13, GH9B16, GH9B18, GH9B6, GH9B7, GH9B8, GH9C2, GIK, GIL1, GIP1, GIP2, GIS2, GL3, GlcNAc1pUT1, GLDH, GLDP1, GLDP2, GLIP3, GLIP4, GLK2, GLP10, GLR2, GLT1, GMII,
GNC, GP ALPHA 1, GPAT3, GPAT5, GPAT6, GPAT7, GPP1, GPT1, GPT2, GR, GR-RBP3, GR1, GRF1, GRF2, GRF3, GRH1, GRP-3, GRP2, GRP20, GRP23, GRP2B, GRP3S, GRP5, GRP7, GRX480,
GS1, GSL05, GSL09, GSL1, GSTF10, GSTF9, GSTU12, GSTU13, GT18, GTA2, GTE7, GTL1, GTR1, GulLO2, GulLO5, GulLO6, GUN5, GUS3, GYRB3, HA4, HA5, HAC12, HAG1, HAI2, HAM1,
HAM2, HAM3, HAT22, HAT9, HB-2, HB-3, HB-7, HB16, HB18, HB22, HB23, HB25, HB26, HB27, HB28, HB33, HB34, HB4, HB5, HB6, HBP1, HBP5, HCA2, HCC1, HCD1,
HCEF1, HCF106, HCF107, HCF153, HCF243, HDA08, HDA7, HDG1, HDG11, HDG12, HDR, HEC1, HEC2, HEC3, HEI10, HINT 2, HIPP22, HIT1, HIT3, HK5, HKL1, HKL3, HLS1, HMA5, HMT-1,
HO3, HOG1, HON5, HOS3-1, HP6, HPL1, HPR, HRD, HSD3, HSD5, HSF1, HSF3, HSF4, HSFA1E, HSFB3, HSFB4, HSK, HSP23.6-MITO, HTA7, HUA2, HUB1, HVA22C, HVA22H, HVA22K, HXK1,
HXK2, HY5, HYH, HYR1, IAA10, IAA12, IAA13, IAA19, IAA20, IAA7, IAGLU, IAR4, IBH1, IBR1, IBR10, ICK3, ICK6, ICL, ICS2, ICU2, IDD11, IDD12, IDD4, IGMT1, ILP1,
IM, IMD1, IMD2, IMD3, IMK2, IMPA-1, IMS1, IND, INDH, INT2, INVH, IPMI1, IPT3, IPT4, IPT5, IPT7, IPT9, IQD12, IQD14, iqd15, IQD19, iqd21, IQD22, IQD23, IQD24,
IQD25, IQD26, IQD27, IQD30, iqd8, IRE1A, IRT2, IRX12, IRX14-L, IRX15-L, JAZ12, JAZ6, JAZ8, JLO, JMJD5, JP630, KAK, KAT3, KCR2, KCS2, KCS5, KDTA, KEA1, KEG, KINESIN-13A,
KLCR1, KNAT3, KNAT4, KNAT5, KOB1, KRP2, KT5, KUF1, LAC1, LAC10, LAC14, LAC5, LACS6, LAP6, LARP1b, LARP1c, LARP6c, LAS, LBD11, LBD16, LBD20, LBD22, LBD37, LBD38, LBD4,
LCBK1, LCBK2, LCR66, LEA18, LECRKA4.1, LEW3, LFR, LFY, LGO, LGT9, LHB1B1, LHCA1, LHCB4.2, LHT7, LIG1, LIL3:1, LINC1, LINC4, LLG1, LOB, LOG2, LOH1, LOL2, LON1, LOV1,
LOX5, LPA3, LPPbeta, LRB3, LRL1, LRP1, LRX2, LRX3, LSF1, LSH1, LSH2, LSH5, LSH6, LSH7, LSM3A, LSM6A, LSP1, LSU1, LSU2, LSU3, LTA2, LTI65, LTL1, LTPG1, LUG,
LUH, LUL1, LUL2, LUL3, LUL4, LUP1, LUP2, LUT2, LYK5, LZF1, MAD2, MAMI, MAML-4, MAP18, MAP65-8, MAP70-5, MAPKKK17, MAPKKK18, MAPKKK5, MAPR3, MAX2, MBAC1, MBD10, MBD7, MBD9,
MBF1C, MC2, MC3, MCM4, MDA1, MED21, MED22B, MED6, MEE23, MEE32, MEE62, MEE9, MEF3, MES13, MES15, MES18, MES3, MES5, MES9, MGL, MGT4, MGT7, MIF1, MIF2, MIF3,
Mik, MIND, MIR169b, MIR169i, MIR171b, MIR777, MIZ1, MKK4, MKS1, MLO12, MLO13, MLO7, MO1, MOD1, MORF1, MORF6, MOT1, MOT2, MPK3, MPK6, MPL1, MPPBETA, MRH6, MRPL11, MS1,
MS3, MS5, mSFC1, MSH4, MSH7, MSI2, MSL5, MSL6, MSRA5, MTA, mtLPD2, MTO1, MTO2, MUG7, MUR4, MVD1, MYB0, MYB108, MYB109, MYB112, MYB119, MYB12, MYB120, MYB25, MYB3R-4,
MYB4, MYB57, MYB70, MYB73, MYB77, MYB9, MYB97, MYBC1, MYBL2, MYBR1, MYC2, MYC3, NAC004, NAC015, NAC025, NAC038, NAC049, NAC050, NAC052, NAC070, NAC073, NAC075, NAC089, NAC093, NAC095,
NAC102, NAC2, NADP-ME4, NAF1, NAGK, NAGS1, NAGS2, NAM, NAP7, NATA1, NBP35, NCED2, NCED3, NCED4, NCED5, NCED9, NDB3, NDL1, NDT1, NEF1, NET1A, NF-YA10, NF-YA3, NF-YA6, NF-YC13,
NF-YC6, NF-YC7, NF-YC8, NFD6, NFU2, NGA1, NHD1, NHL12, NHL25, NHL3, NHX5, NHX6, NIA1, NIA2, NIC2, NIP6;1, NIP7;1, NIT4, NOXY38, NPC1, NPR1, NPR3, NPX1, NRAMP1, NRAMP3,
NRB4, NRP1, NRPB1, NRT1.1, NRT1.6, NRT1:2, NRT2.5, NRT2.7, NS1, NSL1, NSP5, NST-K1, NST1, NTM1, NTRA, NTRB, NTRC, NTT, NUC, NUDT18, NUP1, NVL, OASB, OBP4, OCT3,
OFP1, OFP12, OFP15, OFP16, OFP7, OHP2, OLEO2, OLEO3, OLEO4, OMR1, OPS, OPT1, OPT5, OPT7, ORA47, ORA59, ORP1A, ORP1C, ORP3B, ORP4A, OSM34, OTC, OTP43, OTS2, OVA5,
PA2, PAA1, PAA2, PAB2, PAB3, PAB4, PAB8, PABN1, PAC, PAD1, PAD2, PAD4, PAKRP1, PAL1, PAL3, PAL4, PAM68, PAO3, PAP1, PAP2, PAP21, PAP22, PAP23, PAP85, PARG2,
PARVUS, PATL1, PATL2, PBF1, PBRP, PC1, PCFS4, PCK1, PCK2, PCL1, PCN, PD1, PDAT, PDC2, PDCB4, PDCB5, PDE247, PDE320, PDE327, PDE331, PDE334, PDF1.2, PDF1.2b, PDF1.2c, PDF1A,
PDIL1-3, PDIL1-6, PDIL2-3, PDLP1, PDLP7, PDS1, PDX1.1, PDX1.2, PDX2, PE11, PERK12, PERK13, PERK14, PERK5, PERK6, PERK7, PERK8, PERK9, PES2, PEX1, PFA-DSP2, PFA-DSP4, PFC1, PFK2, PFS2,
PG2, PGDH, PGM, PGP1, PGSIP6, PHB3, PHB4, PHOT1, Phox4, PHR1, PHR2, PHS1, PHT1;5, PHT1;7, PHT1;8, PHT3;3, PHT4;2, PHT4;3, PHYB, PHYD, PI4K GAMMA 7, PID, PIF4, PIFI, PIL5,
PIN1, PIN3, PIN4, PIN6, PIP2;4, PIP2E, PIP5K2, PIP5K9, PIRL8, PLA-I{beta]2, PLA-I{gamma}1, PLA2A, PLDBETA2, PLDGAMMA1, PLDGAMMA2, PLDP2, PLIM2c, PLL1, PLMT, PLP8, PLP9, PLSP1, PMAT2, PME1, PME2,
PME3, PME38, PME5, PMEPCRA, PMH1, PMI1, PMT5, PMT6, PNM1, PnsL1, PnsL2, POLD4, PP2-B1, PP2-B11, PP2-B15, PP2C5, PP2CA, PPa3, PPa6, PPDK, pPLAIIIbeta, PR5, PRA1.B1, PRA1.B3, PRA1.B6,
PRA1.E, PRA1.F1, PRA1.H, PRA7, PRD1, PRF1, PRF3, PRF5, PRK, PRL1, PRMT10, PRMT11, PRMT1A, PRMT7, PRORP2, PRP2, PRP4, PRS3, Prx37, PS1, PS2, PSAD-1, PSAD-2, PSAF, PSAH-1,
PSAH2, PSAT, PSBO1, PSBO2, PSBP-1, PSBP-2, PSBQ-2, PSBR, PSBTN, PSBW, PSBY, PSD3, PSKR2, PTAC13, PTAC14, PTAC17, PTAC9, PTF1, PTP1, PUB13, PUB26, PUB38, PUB39, PUM10, PUM13,
PUM20, PUM21, PUMP1, PUP14, PUP15, PUP4, PUR2, PUR4, PUX5, PXY, PYD1, PYD4, PYL11, PYL13, PYL4, PYL7, PYRB, PyrD, QKY, QUA3, QWRF2, QWRF6, RAB1C, RAB28, RABA1g,
RABA2c, RABA4B, RABA5E, RAD51C, RAD52-2, RALF23, RALFL22, RAN1, RAP2.1, RAP2.10, RAP2.4, RAP2.9, RAPTOR1, RAPTOR2, RAT5, RAV1, RAV2, RBE, RBK1, RBL1, RBL10, RBL14, RBL2, RBOHD, RBP45A,
RBP45B, RBP47B, RBP47C, RBP47C', RCF3, RDH2, RDUF2, RECA1, RECQ4A, REF4, REF6, REN1, REP, RER1B, RGA1, RGD3, RGL3, RH20, RH36, RH39, RH8, RHA2A, RHA3A, RHA3B, RHD2,
RHF2A, RHL2, RHL41, RHON1, RHS17, RIE1, RIN4, RING1, RIP1, RKF3, RKL1, RLK902, RLP12, RLP23, RLP24, RLP51, ROD1, ROH1, ROP9, ROPGEF12, ROPGEF9, ROS3, ROXY1, RP1, RPA2,
RPA32B, RPL, RPL12-A, RPL3B, RPS10B, RPS17, RPSAb, RPT2, RPT2a, RPT3, RPT4A, RPT6A, RR10, RRP41, RS2Z32, RS31a, RS41, RSH2, RSR4, RSW10, RSZ22, RUG3, RUP2, RUS1, SAD2,
SADHU1-1, SADHU5-2, SAG12, SAG21, SAMBA, SAR1, SAUR21, SAUR28, SBT4.13, SBTI1.1, SCO2, SCPL34, scpl40, SCR, SCRL26, SCRL3, SD2-5, SD3, SDG2, SDG38, SDG4, SDH2-1, SDH2-2, SDH4, SDN2,
SDP1-LIKE, SDP6, SDR3, SDR4, SEC5A, SEC5B, SEF, SEH, SEH1H, SERAT2;1, SESA5, SETH3, SGR5, SGR9, SGT1B, SHA1, SHOT1, SHR, SHS1, SHV2, SHW1, SIB2, SIEL, SIK1, SIM,
SIP2, SIR, SIRANBP, SK13, SK20, SKdZeta, SKIP, SKIP6, SKOR, SKP1, sks10, sks12, sks17, sks5, sks8, sks9, SLAH2, SLD1, SLD2, SLD5, SLO2, SLP2, SLY2, SMB, SMG7,
SMT3, SNF4, SNZ, SOB3, SOS5, SP1L1, SP1L4, SPA1, SPDS1, SPL, SPL15, SPL2, SPL8, SPP, SPPL5, SPX3, SPX4, SPY, SQE2, SR1, SRO2, SRP2, SRP3, SRS, SRS6,
SSL4, STE1, STIPL1, STL2P, STM, STN8, STP1, STP12, STP4, STS, STT3A, STY2, STY8, SUC1, SUC2, SUC5, SULTR1;2, SULTR3;1, SULTR3;2, SUS2, SUVH1, SUVH2, SUVH6, SUVR4, SVR3,
SWEET12, SWI3C, SYN1, SYNC1, SYNC3, SYP32, SYP42, TAA1, TAAC, TAF12, TAF15, TAF15b, TAF2, TAG1, TAPX, TAT3, TBL27, TBL28, TBL32, TBL37, TBL41, TBL45, TCP1, TCP11, TCP14,
TCP15, TCP3, TCP4, TCP5, TCP8, TCP9, TDT, TED7, TEL2, TET12, TFIIS, TH1, THA2, THY-1, TIC, TIC110, Tic20-II, Tic20-V, Tic22-IV, TIC55-II, TIF3B1, TIFY8, TIM23-2, TIM44-1, TIM50,
TINY2, TIP2, TIP2;2, TIP3;1, TIP4;1, TLP-3, TLP11, TLP2, TLP8, TLP9, TMAC2, TMM, TMN1, tny, TOC159, TOM22-I, TOM22-V, TOM40, TOM7-2, TOPII, TOPP2, TPK1, TPLATE, TPR12, TPR15,
TPS03, TPS11, TPS14, TPS4, TPX1, TRANS11, TRM10, TRM24, TRM25, TRM82, TRP1, TRS120, TRX-M4, TRXF1, TT12, TT4, TT5, TT8, TTA1, TTL4, U11/U12-31K, U49.1, UBA2A, UBC19, UBC32,
UBP17, UBP18, UCC2, UCC3, UCP5, UDG4, UGE2, UGP1, UGP2, UGT71B5, UGT71C3, UGT72B3, UGT72E2, UGT78D1, UGT78D3, UGT84A2, UGT85A4, UGT85A5, UGT85A7, UGT88A1, UGT89B1, UMAMIT11, UMAMIT2, UMAMIT21, UMAMIT22,
UNE10, UNE11, UNE17, UNE18, UPM1, UTR6, UVH6, UXS1, VAMP714, VAR2, VAT1, VCR, VCS, VEP1, VGDH1, VGDH2, VHA-A3, VIK, VLN4, VPS35C, VRN5, VTC2, WAG1, WAKL2, WAVH1,
WAVH2, WES1, WIN1, WIP3, WOX1, WOX12, WPP2, WRI4, WRKY14, WRKY15, WRKY2, WRKY24, WRKY28, WRKY3, WRKY35, WRKY38, WRKY42, WRKY45, WRKY55, WRKY6, WRKY7, WUS, XBAT33, XCP2, XCT,
XGD1, XIC, XIE, XK-2, XPO1A, XRN2, XTH11, XTH12, XTH24, XTH31, XTH8, XXT3, Y14, YLS2, YLS5, YLS9, YUC6, ZAT6, ZAT7, ZF2, ZF3, ZFHD1, ZFN3, ZFP10, ZFP2,
ZFP4, ZFP8, ZIFL1, ZIM, ZIP12, ZIP2, ZIP3, ZIP5, ZIP6, ZIP9, ZWI
